Organism: Mus musculus
Source: miEAA, GO Annotations indirect mature

microRNAs (12):
- mmu-miR-9-5p
- mmu-miR-138-5p
- mmu-miR-200a-3p
- mmu-miR-199a-5p
- mmu-miR-22-3p
- mmu-miR-34a-5p
- mmu-miR-29b-3p
- mmu-miR-146b-5p
- mmu-miR-204-5p
- mmu-miR-7b-5p
- mmu-miR-195a-5p
- mmu-miR-217-5p

microRNA set: maintenance of nucleus location (GO:0051658)
